Gene list: keratoconjunctivitis sicca
Species: Homo sapiens
Database: Harmonizome dataset DISEASES Text-mining Gene-Disease Association Evidence Scores
Set type: disease
Association: gene-disease associations from automated text-mining of biomedical literature
Measurement: association by text-mining

Genes (208):
TNF, LTF, PPP1R12A, S100A7, HSPG2, LYZ, GJB6, TLR4, IRAK4, VSIG4, CASP14, IL1B, CD4, LYNX1, IL6, AQP5, STAB1, HMGB1, FLG, IFNA4, PADI1, TNFSF18, TGFB1, CD40, HACD3,
IVL, ADSL, TRIM21, IRAK1BP1, RGPD1, TLR5, NBAS, IL1A, TLR3, LACRT, DNTT, MED4, ITSN2, CASP3, GOT1, AOAH, DGKQ, PADI3, ICAM1, LORICRIN, MSR1, GOT2, CCL2, S100A9, PHIP,
CD274, EDA, MMP21, UACA, IKBKB, KLF4, CD79A, RANGAP1, FASLG, BPIFA2, PSIP1, TNPO3, E2F7, DSG3, RNASE7, SASH1, MARVELD2, MMP9, JAK2, CCL17, SCARF1, MYD88, SLC22A7, NR1H3, SPRR1B,
STAB2, HACL2, SCARB2, AREG, CD36, CXCL10, TLR2, FN1, MAP3K8, TAMALIN, CD200, TARS2, SCARB1, SACK1H, KRT10, S100A8, DDX6, KRT1, CDH1, CHRNA4, SLC39A6, XDH, CYP2E1, AQP3, CD40LG,
FFAR4, DKK4, KDM6B, CCL7, TGM3, TANK, FAM167A, RPLP0, RANBP2, IL1R1, STAT3, LCN1, LDLR, TOLLIP, SYVN1, ARG1, SLCO1C1, IL17C, IKBKE, HLA-C, CCL13, HDAC11, TWIST2, GLDC, MUC5B,
CCR5, E2F6, ICAM3, SLCO4A1, ICA1, IL10, KRT12, ADSS2, KRT14, TLR1, UCN, TNFAIP3, ABCA12, ADCY9, IRF5, MAPK8, FABP7, GAS1, SLURP1, BANK1, CPVL, CD209, CORO1A, CCL20, SHB,
TTR, PNMA1, CARD8, PHLPP1, IRF3, PDCD1LG2, IRAK3, MAPK14, TBX2, MMP8, AIRE, RNASEH2A, SSB, CRYZ, SIGLEC10, JUNB, AARS1, SALL1, IFNL1, CD68, ANG, NELFCD, CD3E, MMP13, CCL22,
TLR9, BCAN, MMP2, LY75, PLK2, FADD, TSLP, NPTXR, C3AR1, IQGAP1, TNIP1, PRKD1, CCL27, MIRLET7B, GLUL, CCN2, CRHR2, PNP, CCL4, MT3, IGFBP7, MRI1, GPBAR1, POU5F1B, ALB,
ARPP21, KRT15, NRTN, TIMP1, LGALS9, SCAI, BOC, HBEGF
